Organism: Homo sapiens
Source: Enrichr library DisGeNET
Set type: genes associated with a disease
Resource: https://www.disgenet.org

Genes (18):
- FGFR2 (fibroblast growth factor receptor 2)
- FREM1 (FRAS1 related extracellular matrix 1)
- FGF13 (fibroblast growth factor 13)
- FRAS1 (Fraser extracellular matrix complex subunit 1)
- FREM2 (FRAS1 related extracellular matrix 2)
- FGF10 (fibroblast growth factor 10)
- FGFR1 (fibroblast growth factor receptor 1)
- CCND1 (cyclin D1)
- RAB18 (RAB18, member RAS oncogene family)
- FGFR3 (fibroblast growth factor receptor 3)
- MAPK8 (mitogen-activated protein kinase 8)
- TBC1D20 (TBC1 domain family member 20)
- STAT3 (signal transducer and activator of transcription 3)
- TWIST1 (twist family bHLH transcription factor 1)
- FGF2 (fibroblast growth factor 2)
- FN1 (fibronectin 1)
- RET (ret proto-oncogene)
- GRIP1 (glutamate receptor interacting protein 1)

Set: Apert syndrome
